carboxymethylenebutenolidase activity
Escherichia coli K-12, Gene Ontology annotations

Catalysis of the reaction: 4-carboxymethylenebut-2-en-4-olide + H2O = 4 oxohex-2-enedioate.

Identifier: GO:0008806
Parent terms: is a carboxylic ester hydrolase activity
Aspect: molecular function
Evidence codes: IEA electronic annotation

Genes annotated directly (1):
- ysgA (putative dienelactone hydrolase): enables, IEA
